Organism: Homo sapiens
Source: Orphanet rare diseases and associated genes

Associated genes (1):
- BRAT1 (BRCA1 associated ATM activator 1): disease-causing germline mutation(s), PMID:25500575

Disease: Lethal neonatal spasticity-epileptic encephalopathy syndrome
A rare genetic neurological disorder characterized by neonatal onset of rigidity and intractable seizures, with episodic jerking already beginning in utero. Affected infants have small heads, remain visually inattentive, do not feed independently, and make no developmental progress. Frequent spontaneous apnea and bradycardia usually culminate in cardiopulmonary arrest and death in infancy, although some cases were described with a milder clinical course and survival into childhood.
Identifier: ORPHA:435845
Parent terms: is a Monogenic disease with epilepsy
